Disease: hyperekplexia 2
Species: Drosophila melanogaster
Database: Alliance of Genome Resources disease annotations
Description: A hyperekplexia that has material basis in compound heterozygous or homozygous mutation in the GLRB gene on chromosome 4q32.
Identifier: DOID:0060697
Synonyms: GLRB-RELATED CONDITION; HKPX2
Parent terms: is a autosomal recessive disease; is a hyperekplexia
Evidence codes: IEA electronic annotation

Associated genes (3):
- CG6927 (uncharacterized protein): implicated via orthology, IEA based on GLRB (Hsa), Glrb (Mmu)
- GluClalpha (Glutamate-gated chloride channel subunit alpha): implicated via orthology, IEA based on GLRB (Hsa), Glrb (Mmu)
- Rdl (Resistant to dieldrin): implicated via orthology, IEA based on Glrb (Mmu)
